anaplastic ependymoma
Homo sapiens, Rat Genome Database disease ontology annotations

Identifier: DOID:5889
Synonyms: undifferentiated ependymoma
Parent terms: is a high grade ependymoma
Evidence codes: IAGP association of genotype and phenotype

Genes annotated directly (1):
- RUNX1 (RUNX family transcription factor 1): IAGP from ClinVar PMID:23753029
